# LY6E-DT (LY6E divergent transcript)

Organism: Homo sapiens
Source: LncTarD

Positively regulated targets (1):
- TIMM50 (translocase of inner mitochondrial membrane 50): Oesophageal squamous cell carcinoma, histone modification, cell proliferation(+);cell cycle(+);cancer progression(+); PMID 32130753
